SKHEP1
Homo sapiens, Harmonizome dataset DepMap CRISPR Gene Dependency

Link: https://depmap.org/portal/cell_line/ACH-000361
Set type: cell line
Association: gene-cell line associations by sensitivity of cell line to gene knockdown
Measurement: relative cell proliferation

Genes (523):
PNMA8A, ZNF667, VASH1, MYCT1, ACOT4, HCLS1, KRTAP15-1, DCANP1, MAOB, GPX2, TRIM21, CXCR6, STRIP2, ADCY5, MARCKS, LRRTM2, GCKR, YWHAH, SPRY4, FSIP2, APOLD1, AMMECR1L, NEO1, ALPI, GPR119,
SLC17A4, MAP4, MS4A2, ZNF600, IFNA8, INAVA, PSMB10, KCNJ8, SPTBN2, HEXA, AGO1, ZSCAN1, TNNI2, OR52L1, TRIM26, COLEC11, HDC, ZNF80, SMARCA2, LRRC55, DNAH6, RNF111, NODAL, CCDC112, TTC31,
SPIRE1, RCBTB1, PLAC8L1, HECW1, CAPN1, DTWD2, CASKIN1, SAFB2, PLCD1, KLHL38, IL38, ATP1A3, REPS2, PFKFB4, OSER1, FAM161B, WNK4, TM6SF1, CSF1R, SLC52A3, MEGF8, CYP2E1, ERN2, KRT28, CFI,
HOATZ, TBATA, CIB4, ARMC3, UBA7, TMEM132A, MLKL, OR5AC2, HCRTR1, PTN, GPATCH2L, ALOX15B, SEMA5B, IFT22, SMYD1, OR5V1, DOK2, NOTCH4, KLK13, POMGNT2, ATP6V0E2, CHST9, SH3PXD2A, MUSTN1, CYS1,
ABHD12B, OXCT1, NR2F2, E2F2, ITIH4, ACP3, PPIP5K1, DHX58, CYLC1, SLC9C2, LRRC8B, G6PC2, PRAG1, DPEP2, FAM187B, SPATA6, CLYBL, GPR108, C2CD4C, HES6, SMIM17, CTTNBP2NL, PMEL, FBXL8, CDH20,
SLURP1, CACNB4, SORCS3, ANKRD34A, CHPF, SLC37A2, NTAN1, TP53BP2, CABP4, GRM2, DUS2, PLEKHB2, FARP1, RCAN1, SYT14, TACR1, INKA2, KRT19, PRSS21, AMBP, SUGCT, HOXA2, C1QL2, PRMT7, EBAG9,
EIF4EBP3, GABRA3, ITLN2, STRA6, DIO1, CFAP144, MAP1S, PCDHGB4, ATL3, TMEM74B, KIRREL1, SPG21, LEFTY1, TAGLN, ABCC4, CCDC50, PPT2, ATP1B2, ATF3, ZDHHC16, PLA2G12B, ALDH6A1, OR4X1, KCNC4, YIF1B,
INA, MDC1, ESRP2, PLSCR3, OR10G2, C1orf54, PPP1R14D, KCND3, SLC71A2, TBCEL, NFKBIB, MORF4L1, PLAAT4, DAZAP1, TMEM92, FMO4, FAM131C, PLA2G4E, PKIG, GPR37L1, SLC39A1, ZNF821, PZP, OR10C1, CAMTA2,
ARPC5, PDZD7, CCR5, COL8A1, RNF43, TMOD1, CASR, TLCD3B, IL1RN, EEF2K, PKD2L1, STRN3, HOMER2, IL22, TRIM36, TRIP10, CCDC69, DNAJC13, TMEM38A, GOLGA8M, GGCX, DNAH7, TMIE, MAP1LC3C, SCUBE1,
ANKS4B, SPICE1, FSBP, MOV10, RAB3IL1, PTCRA, MAPRE2, TKTL1, DRC9, LRRC58, LRRC49, ETFBKMT, ABCG2, CXCL14, GPHN, SAMD14, LMOD1, PHYH, OR7C1, SLC5A1, VCAN, CDC42BPG, CCP110, AK5, PLA2G2F,
FGD1, KRT6A, RRAGD, PRTG, TMED3, PTGR3, RAD51B, CENPF, ADGRG7, ALDH1L1, VAV2, PKP2, RAB40AL, SETD6, TMEM54, LGALS3BP, DSPP, SLC20A2, JAZF1, ATG13, SLC71A1, KIF12, MYOM2, GLT6D1, NMRAL1,
SPATA31G1, CSRNP2, CPA2, PDXDC1, BIK, SP2, CYP4F11, SPRYD7, H4C16, IPO8, HELQ, TMEM260, SOX5, PRSS50, SOS2, MYL4, GNAQ, DHDH, NAIF1, TMEM200A, HSPB7, MFAP5, RFPL3, DISP3, CHIA,
ACSM6, ANTXRL, PCDHA7, TF, ASB11, NR1H2, PRPH2, ACSS1, SPTBN5, PDE8A, PIMREG, SNURF, ARR3, HTR2A, SYTL3, DCT, TENT5B, PHOSPHO1, TAP2, IDI2, ACSL4, SLC13A3, SENP7, RABEP2, RPA4,
MCM9, C1orf216, MYL12A, NLRC5, LRCH3, KLHL36, LGALS3, APOF, ARFGAP2, TSPEAR, MORC3, GP9, PSG11, HNRNPR, NBL1, IFT43, ITM2B, GPR148, UGT3A1, SELENOK, RIPOR2, PCNP, CRYGD, MMP17, CHRNA2,
UROC1, JUN, MAZ, AREL1, C8A, DPRX, CERS4, CLEC4E, RAI14, KRT31, WNT9B, AMER1, GSTM4, MDM4, FGF21, ACRBP, DOLPP1, OR10AD1, FAM20B, H2BC3, SRPX2, SP140, CRYZL1, CLMN, OR8I2,
MYO1B, TEAD1, CALCOCO1, SLC10A1, IFNLR1, STAT4, SP7, PER2, DNAAF8, CA10, PNCK, RFWD3, GPRC5C, FBN1, MTF1, DCBLD2, ZG16B, ACOT13, FBXO9, ETV3, PLEKHG4, MCM8, TNNT3, EPSTI1, PIN4,
ABTB2, CCL2, AMPD1, PROX2, LRIT3, MZF1, ASPH, PSME3IP1, SERPINE3, IGLON5, RHOBTB1, C5AR1, GABRA4, OR52H1, CCDC191, KDM5C, GNPDA1, COL7A1, CA7, ALKBH6, IMPG1, STAT6, BAIAP2L2, HARBI1, ABCB9,
DSCAML1, GPR137, SIRT5, SPINK7, DAPP1, AGER, LNP1, LRP4, GUCY1A1, TTBK1, EIF4H, EGLN2, MX2, SCN8A, TP53I11, PSME3, TNFRSF1B, SSX7, SYT10, CCPG1, SLC35F3, SUPT20H, IGHMBP2, PALB2, PCSK9,
MYLK, HDDC3, PEBP4, EMD, ATMIN, PSG3, MIX23, GFRA3, ABTB3, HTR4, NFATC3, NKIRAS2, CD109, LPL, PPP2R2B, ST8SIA5, TRIM69, TTC17, C1QTNF1, CLPSL1, ZNF239, RASA4, SH3TC1, XYLT2, TUBB2A,
DNAH1, ADAT1, ITPR3, CARD11, CPT1B, FADD, NAT9, CYBC1, VN1R4, LDB3, DBF4B, FOXM1, MAP3K20, TM7SF3, SREBF1, TUBB4A, SCG5, ZNF28, BAX, FAM171A1, OR5A1, NRTN, KRT74, GPT, GZMB,
POU5F1, SH3BP1, NFKBIL1, ZNF493, OR6X1, RASAL2, SLC17A7, SMR3A, YAP1, TMEM177, PCDHA10, UCN2, BLTP3A, DLGAP3, NSUN7, DIS3L, NPEPPS, PLSCR2, ARMH1, C1S, IL21R, AKAP1, LTBP3
